Organism: Dictyostelium discoideum
Source: Gene Ontology annotations
Aspect: biological process
Evidence codes: IBA biological aspect of ancestor; IEA electronic annotation

Genes annotated directly (2):
- cahA (carbonic anhydrase): involved in, IEA; IBA
- DDB_G0274643 (hypothetical protein): involved in, IEA; IBA

GO term: carbon utilization
A series of processes that forms an integrated mechanism by which a cell or an organism detects the depletion of primary carbon sources and then activates genes to scavenge the last traces of the primary carbon source and to transport and metabolize alternative carbon sources such as carbon dioxide or carbonic acid. The utilization process begins when the cell or organism detects carbon levels, includes the activation of genes whose products detect, transport or metabolize carbon-containing substances, and ends when carbon is incorporated into the cell or organism's metabolism.
Identifier: GO:0015976
Synonyms: carbon utilization by utilization of organic compounds; heterotrophy
Parent terms: is a response to nutrient levels
